Organism: Nakaseomyces glabratus CBS 138
Source: Gene Ontology annotations
Aspect: molecular function
Evidence codes: IEA electronic annotation

Genes annotated directly (1):
- URE2: enables, IEA

GO term: glutathione transferase activity
Catalysis of the reaction: RX + glutathione = an S-substituted glutathione + a halide anion + H+.
Identifier: GO:0004364
Synonyms: glutathione conjugation reaction
Parent terms: is a transferase activity, transferring alkyl or aryl (other than methyl) groups
